microRNA set: adherens junction
Species: Mus musculus
Database: miEAA, miRPathDB GO Cellular component mature

microRNAs (2):
- mmu-miR-1904
- mmu-miR-544-3p
